# negative regulation of inflammatory response

Organism: Rattus norvegicus
Source: Gene Ontology annotations
Aspect: biological process
Evidence codes: IBA biological aspect of ancestor; IDA direct assay; IEA electronic annotation; IMP mutant phenotype; ISO sequence orthology; ISS sequence or structural similarity

Any process that stops, prevents, or reduces the frequency, rate or extent of the inflammatory response.

Genes annotated directly (17):
- Ptger4 (prostaglandin E receptor 4): acts upstream of or within, ISO | involved in, ISS; IBA; ISO
- Siglece (sialic acid binding Ig-like lectin E): acts upstream of or within, ISO | involved in, IEA
- Uaca (uveal autoantigen with coiled-coil domains and ankyrin repeats): acts upstream of or within, ISO | involved in, IBA
- Cxcl17 (C-X-C motif chemokine ligand 17): involved in, ISS; IBA; IEA; ISO
- Il22 (interleukin 22): acts upstream of or within, ISO | involved in, IBA; ISO
- Zfp36 (zinc finger protein 36): acts upstream of or within, ISO | involved in, ISO
- Tnfaip8l2 (TNF alpha induced protein 8 like 2): acts upstream of or within, ISO | involved in, IBA
- Pf4 (platelet factor 4): involved in, IDA PMID:24986443
- Slc39a8 (solute carrier family 39 member 8): acts upstream of negative effect, ISO
- Nlrc3 (NLR family, CARD domain containing 3): involved in, IBA; IEA; ISO
- Tnfaip6 (TNF alpha induced protein 6): involved in, IBA; IEA; ISO
- Aoah (acyloxyacyl hydrolase): acts upstream of or within, ISO | involved in, IBA
- Il10 (interleukin 10): acts upstream of or within, ISO | involved in, ISS; IBA; IEA; ISO
- Fem1a (fem-1 homolog A): acts upstream of or within, ISO | involved in, IBA; IEA; ISO
- Pdcd10 (programmed cell death 10): involved in, IMP PMID:32302649
- Mir149 (microRNA 149): involved in, IDA (occurs in skin epidermis) PMID:28627609
- Nfkb1 (nuclear factor kappa B subunit 1): acts upstream of or within, ISO | involved in, ISO

Genes annotated directly: acts upstream of or within, ISO (33):
Abr, Acp5, Ada, Adora1, Adora2a, Ash1l, Bcr, C1qtnf12, Cd276, Chrna7, Foxf1, Foxp3, Hamp, Hgf, Ier3, Il2, Il22ra2, Il2ra, Krt1, Mir147, Muc19, Ndfip1, Nlrx1, Nt5e, Pbk,
Pglyrp1, Pla2g10, Pla2g5, Rabgef1, Socs3, Tff2, Tnfrsf1b, Wfdc1

Genes annotated directly: involved in, ISO (54):
- Adipoq (adiponectin, C1Q and collagen domain containing)
- Ahr (aryl hydrocarbon receptor)
- Apoa1 (apolipoprotein A1)
- Apoe (apolipoprotein E)
- Arnt (aryl hydrocarbon receptor nuclear translocator)
- C1qtnf3 (C1q and TNF related 3)
- Cd44 (CD44 molecule)
- Cd69 (Cd69 molecule)
- Clec12a (C-type lectin domain family 12, member A)
- Ets1 (ETS proto-oncogene 1, transcription factor)
- Extl3 (exostosin-like glycosyltransferase 3)
- Fam76b (family with sequence similarity 76, member B)
- Fpr2 (formyl peptide receptor 2)
- Gata3 (GATA binding protein 3)
- Gpr31 (G protein-coupled receptor 31)
- Gps2 (G protein pathway suppressor 2)
- Lgals5 (galectin 5)
- Macir (macrophage immunometabolism regulator)
- Mefv (MEFV innate immunity regulator, pyrin)
- Mir138-1 (microRNA 138-1)
- Mir138-2 (microRNA 138-2)
- Mir142 (microRNA 142)
- Mir16-2 (microRNA 16-2)
- Mir181a-1 (microRNA 181a-1)
- Mir181a2 (microRNA 181a-2)
- Mir181c (microRNA 181c)
- Mir187 (microRNA 187)
- Mir204 (microRNA 204)
- Mir221 (microRNA 221)
- Mir222 (microRNA 222)
- Mir30c1 (microRNA 30c-1)
- Mir30c2 (microRNA 30c-2)
- Mir488 (microRNA 488)
- Mir92a1 (microRNA 92a-1)
- Mir92a2 (microRNA 92a-2)
- Mirlet7g (microRNA let-7g)
- Mvk (mevalonate kinase)
- Nfatc1 (nuclear factor of activated T-cells 1)
- Nlrp3 (NLR family, pyrin domain containing 3)
- Nr4a3 (nuclear receptor subfamily 4, group A, member 3)
- Otulin (OTU deubiquitinase with linear linkage specificity)
- Prkcd (protein kinase C, delta)
- Prmt2 (protein arginine methyltransferase 2)
- Prmt2ip (PRMT2 interacting protein)
- Ptpn6 (protein tyrosine phosphatase, non-receptor type 6)
- Rora (RAR-related orphan receptor A)
- Sirpa (signal-regulatory protein alpha)
- Smpdl3b (sphingomyelin phosphodiesterase, acid-like 3B)
- Socs5 (suppressor of cytokine signaling 5)
- Stat3 (signal transducer and activator of transcription 3)
- Tmsb4x (thymosin beta 4, X-linked)
- Tnfrsf1a (TNF receptor superfamily member 1A)
- Ubac2 (UBA domain containing 2)
- Vps35 (VPS35 retromer complex component)

Genes annotated directly: involved in, ISS; ISO (16):
Alox5, Ccn3, Cyld, Enpp3, Fxr1, Gper1, Grn, Irgm, Lpcat3, Nr1d1, Nr5a2, Proc, Ptgis, Ptpn2, Sharpin, Tyro3

Genes annotated directly: involved in, IEA (5):
AABR07054614.1, Cd33, Mir7578, Siglecf, Siglecg

Genes annotated directly: involved in, IEA; ISO (19):
- Ppp1r13l (protein phosphatase 1, regulatory subunit 13 like)
- Il22ra1 (interleukin 22 receptor subunit alpha 1)
- Cdh5 (cadherin 5)
- Il10ra (interleukin 10 receptor subunit alpha)
- Mfhas1 (multifunctional ROCO family signaling regulator 1)
- Trim65 (tripartite motif-containing 65)
- Nlrp12 (NLR family, pyrin domain containing 12)
- Isl1 (ISL LIM homeobox 1)
- Tnfaip3 (TNF alpha induced protein 3)
- Il13 (interleukin 13)
- Trim45 (tripartite motif-containing 45)
- Rb1 (RB transcriptional corepressor 1)
- Ppara (peroxisome proliferator activated receptor alpha)
- Sod1 (superoxide dismutase 1)
- Reg3g (regenerating family member 3 gamma)
- Elf4 (E74 like ETS transcription factor 4)
- Nr1d2 (nuclear receptor subfamily 1, group D, member 2)
- Gba1 (glucosylceramidase beta 1)
- Smad3 (SMAD family member 3)

Genes annotated directly: involved in, ISS; IEA; ISO (5):
- Ffar4 (free fatty acid receptor 4)
- Ghrl (ghrelin and obestatin prepropeptide)
- Ghsr (growth hormone secretagogue receptor)
- Lrfn5 (leucine rich repeat and fibronectin type III domain containing 5)
- Metrnl (meteorin-like, glial cell differentiation regulator)

Genes annotated directly: involved in, IBA (6):
Nr1h2, Fndc4, Cd200r1l, Clec2m, Cd200r1, Nr1h5

Genes annotated directly: involved in, IBA; ISO (4):
Acod1, Nr1h4, Il4, Nr1h3

Genes annotated directly: acts upstream of, ISO (6):
- Mir145 (microRNA 145)
- Mir146a (microRNA 146a)
- Mir15b (microRNA 15b)
- Mir199a2 (microRNA 199a-2)
- Mir19a (microRNA 19a)
- Mir20a (microRNA 20a)

Further genes annotated to more specific terms (47):
- Adcyap1 (adenylate cyclase activating polypeptide 1)
- Cd200 (Cd200 molecule)
- Cd200l1 (CD200 molecule like 1)
- Cd24 (CD24 molecule)
- Cst7 (cystatin F)
- Cx3cl1 (C-X3-C motif chemokine ligand 1)
- Cyp19a1 (cytochrome P450, family 19, subfamily a, polypeptide 1)
- Dsg2 (desmoglein 2)
- Dusp10 (dual specificity phosphatase 10)
- Fcgr2b (Fc gamma receptor 2B)
- Git1 (GIT ArfGAP 1)
- Gpr17 (G protein-coupled receptor 17)
- Gpx1 (glutathione peroxidase 1)
- Gpx2 (glutathione peroxidase 2)
- Ifnb1 (interferon beta 1)
- Igf1 (insulin-like growth factor 1)
- Il12b (interleukin 12B)
- Il17a (interleukin 17A)
- Il20rb (interleukin 20 receptor subunit beta)
- Il33 (interleukin 33)
- Ins2 (insulin 2)
- Ldlr (low density lipoprotein receptor)
- Mdk (midkine)
- Mir105 (microRNA 105)
- Mir19b1 (microRNA 19b-1)
- Mir19b2 (microRNA 19b-2)
- Mir223 (microRNA 223)
- Mkrn2 (makorin, ring finger protein, 2)
- Nlrp6 (NLR family, pyrin domain containing 6)
- Nod2 (nucleotide-binding oligomerization domain containing 2)
- Npy (neuropeptide Y)
- Npy1r (neuropeptide Y receptor Y1)
- Npy5r (neuropeptide Y receptor Y5)
- Pomc (proopiomelanocortin)
- Pparg (peroxisome proliferator-activated receptor gamma)
- Psma1 (proteasome 20S subunit alpha 1)
- Psmb4 (proteasome 20S subunit beta 4)
- Reg3b (regenerating family member 3 beta)
- Rps19 (ribosomal protein S19)
- RT1-Db1 (RT1 class II, locus Db1)
- Sbno1 (strawberry notch homolog 1)
- Selenos (selenoprotein S)
- Slamf8 (SLAM family member 8)
- Spn (sialophorin)
- Syt11 (synaptotagmin 11)
- Tafa3 (TAFA chemokine like family member 3)
- Trem2 (triggering receptor expressed on myeloid cells 2)

Identifier: GO:0050728
Synonyms: anti-inflammatory response; down regulation of inflammatory response; down-regulation of inflammatory response; downregulation of inflammatory response
Parent terms: is a negative regulation of defense response; is a negative regulation of response to external stimulus; is a regulation of inflammatory response
Regulates: negatively regulates inflammatory response
Child terms with annotated genes: negative regulation of acute inflammatory response (14); negative regulation of chronic inflammatory response (5); negative regulation of inflammatory response to antigenic stimulus (25); negative regulation of respiratory burst involved in inflammatory response (5); negative regulation of inflammatory response to wounding (12); negative regulation of neuroinflammatory response (15); negative regulation of pyroptotic inflammatory response (1)
